# Restrictive lung disease

Organism: Homo sapiens
Source: Enrichr library DisGeNET
Set type: genes associated with a disease
Resource: https://www.disgenet.org

Genes (15):
ACP5, AP3B1, COL2A1, DDR2, DKC1, FLNB, GALNS, GLB1, HPS1, MEGF10, PIEZO2, SGCG, SMCHD1, TSC1, TSC2
